voltage-gated channel activity
Aspergillus nidulans FGSC A4, Gene Ontology annotations

Enables the transmembrane transfer of a solute by a channel whose open state is dependent on the voltage across the membrane in which it is embedded.

Identifier: GO:0022832
Parent terms: is a gated channel activity
Child terms with annotated genes: voltage-gated monoatomic ion channel activity (7)
Aspect: molecular function
Evidence codes: IDA direct assay

Genes annotated directly (1):
- crnA (nitrate transporter crnA): enables, IDA PMID:14692450

Further genes annotated to more specific terms (7):
ANIA_02251, ANIA_02308, ANIA_04402, ANIA_05167, ANIA_06909, cch1, yvc1
